Organism: Homo sapiens
Source: GenCC gene-disease validity submissions

Genes (4):
- KIF1A (kinesin family member 1A): supportive (autosomal recessive, Orphanet) PMID:21089229
- RETREG1 (reticulophagy regulator 1): supportive (autosomal recessive, Orphanet) PMID:21089229
- SCN9A (sodium voltage-gated channel alpha subunit 9): supportive (autosomal recessive, Orphanet) PMID:23596073
- WNK1 (WNK lysine deficient protein kinase 1): supportive (autosomal recessive, Orphanet) PMID:21089229

Disease: hereditary sensory and autonomic neuropathy type 2
Identifier: MONDO:0019941
